# ewing's sarcoma family tumor cell line

Organism: Homo sapiens
Source: Harmonizome dataset TISSUES Text-mining Tissue Protein Expression Evidence Scores
Set type: tissue
Association: protein-tissue associations from automated text-mining of biomedical literature
Measurement: association by text-mining

Ewing sarcoma family of tumors (ESFT) belong to the group of neoplasms commonly referred to as small, round, blue-cell tumors of childhood. (BRENDA Tissue and Enzyme Source Ontology, BTO_0004785)

Genes (106):
FLI1, EWSR1, KCMF1, GYG2, C8A, SLC25A37, MIR130B, CLSPN, IGF1R, HEY1, FZD3, COL11A2, TNK2, COL11A2P1, TNFSF10, GLI1, DVL3, GYG1, ASAH1, SFRP5, C5, SIM1, FUS, ULBP1, NR0B1,
WNT5A, TNFRSF10A, DVL2, APLP2, ZNF77, FGFR1, PIGF, MTAP, WNT2B, ENO2, DKK1, JAK1, MICB, CASP10, LYN, PDGFRA, WNT3A, PDGFC, TAPBP, DVL1, KLRK1, MIR145, BIRC5, CD226, CDKN2B,
JUN, WNT10B, PLD2, WNT11, SFRP2, CD177, LDB3, KLK4, LRP6, DDX19B, FZD1, TNFRSF10B, PYY, XIAP, CASP8, EEF1A1P6, CDC25A, FER, GLI2, MRPS7, AXL, SFRP1, CIITA, EEF1A1, CDK4,
TP53, MICA, ID2, NOTCH2NLA, MDK, IGFBP3, NOTCH2, KMT2A, NPY, HPSE, FTL, FTH1, TSPO, GLB1, PARP1, IGF1, PROS1, ANXA5, FGF2, MDM2, IGF2, RB1, IL15, OXA1L, NGF,
CADM1, VCAN, COL1A1, PDGFRB, CYP1B1, IRS1
